# endothelial cell migration

Organism: Macaca mulatta
Source: Gene Ontology annotations
Aspect: biological process
Evidence codes: IBA biological aspect of ancestor; IEA electronic annotation

The orderly movement of an endothelial cell into the extracellular matrix to form an endothelium.

Genes annotated directly (3):
- S100P (S100 calcium binding protein P): involved in, IBA; IEA
- S100A2 (S100 calcium binding protein A2): involved in, IBA; IEA
- PTP4A3 (protein tyrosine phosphatase 4A3): involved in, IBA; IEA

Genes annotated directly: involved in, IEA (13):
ABL1, ADGRA2, CDH13, DPP4, EDN2, FAP, FN1, FSTL1, GREM1, LOXL2, NOS3, PAXIP1, PLXND1

Genes annotated directly: involved in, IBA (9):
- A0A5F8ABP8
- F6QJ34
- LOC713189
- LOC714943 (protein S100-A7)
- PLEKHG5 (pleckstrin homology and RhoGEF domain containing G5)
- PXN (paxillin)
- S100A12 (S100 calcium binding protein A12)
- S100A8 (S100 calcium binding protein A8)
- S100A9 (S100 calcium binding protein A9)

Further genes annotated to more specific terms (27):
- MYH9 (myosin heavy chain 9)
- NR4A1 (nuclear receptor subfamily 4 group A member 1)
- LGALS8 (galectin 8)
- SLIT2 (slit guidance ligand 2)
- MIA3 (MIA SH3 domain ER export factor 3)
- ADTRP (androgen dependent TFPI regulating protein)
- GPLD1 (glycosylphosphatidylinositol specific phospholipase D1)
- NRP1 (neuropilin 1)
- EFNB2 (ephrin B2)
- AKT1 (AKT serine/threonine kinase 1)
- CCN3 (cellular communication network factor 3)
- CXCL13 (C-X-C motif chemokine ligand 13)
- GAB1 (GRB2 associated binding protein 1)
- RAB13 (RAB13, member RAS oncogene family)
- EMP2 (epithelial membrane protein 2)
- PIK3R3 (phosphoinositide-3-kinase regulatory subunit 3)
- VEGFA (vascular endothelial growth factor A)
- CORO1B (coronin 1B)
- EGR3 (early growth response 3)
- MICALL1 (MICAL like 1)
- SOX18 (SRY-box transcription factor 18)
- SRF (serum response factor)
- CDH5 (cadherin 5)
- ROBO1 (roundabout guidance receptor 1)
- EHD4 (EH domain containing 4)
- CLEC14A (C-type lectin domain containing 14A)
- EPHB4 (EPH receptor B4)

Identifier: GO:0043542
Parent terms: is a cell migration
Child terms with annotated genes: endothelial cell chemotaxis (9); blood vessel endothelial cell migration (21); lymphatic endothelial cell migration (1)
